# actin filament branching

Organism: Rattus norvegicus
Source: Gene Ontology annotations
Aspect: biological process
Evidence codes: IMP mutant phenotype; ISO sequence orthology

The formation of daughter actin filament branches at an angle on the sides of preexisting mother filaments.

Genes annotated directly (2):
- Coro1b (coronin 1B): involved in, ISO
- Cdc42 (cell division cycle 42): involved in, IMP PMID:17855387

Identifier: GO:0090135
Parent terms: is a actin filament organization
